Organism: Danio rerio
Source: Alliance of Genome Resources disease annotations
Evidence codes: IEA electronic annotation

Associated genes (36):
- kctd10 (potassium channel tetramerization domain containing 10): implicated via orthology, IEA based on CG10465 (Dme)
- kctd13 (potassium channel tetramerization domain containing 13): implicated via orthology, IEA based on CG10465 (Dme)
- coro1a (coronin 1A): implicated via orthology, IEA based on coro (Dme)
- ppp4ca (protein phosphatase 4, catalytic subunit a): implicated via orthology, IEA based on Pp4-19C (Dme)
- ypel2a (yippee-like 2a): implicated via orthology, IEA based on Ypel (Dme)
- doc2b (double C2-like domains, beta): implicated via orthology, IEA based on Rph (Dme)
- tufm (Tu translation elongation factor, mitochondrial): implicated via orthology, IEA based on mEFTu1 (Dme)
- kif3b (kinesin family member 3B): implicated via orthology, IEA based on Klp68D (Dme)
- taok1a (TAO kinase 1a): implicated via orthology, IEA based on Tao (Dme)
- atxn2l (ataxin 2 like): implicated via orthology, IEA based on Atx2 (Dme)
- ppp4cb (protein phosphatase 4, catalytic subunit b): implicated via orthology, IEA based on Pp4-19C (Dme)
- mapk3 (mitogen-activated protein kinase 3): implicated via orthology, IEA based on rl (Dme)
- ypel2b (yippee-like 2b): implicated via orthology, IEA based on Ypel (Dme)
- coro6 (coronin 6): implicated via orthology, IEA based on coro (Dme)
- tnfaip1 (tumor necrosis factor, alpha-induced protein 1 (endothelial)): implicated via orthology, IEA based on CG10465 (Dme)
- tbx16 (T-box transcription factor 16): implicated via orthology, IEA based on Doc3 (Dme)
- coro1b (coronin, actin binding protein, 1B): implicated via orthology, IEA based on coro (Dme)
- aldoca (aldolase, fructose-bisphosphate C, a): implicated via orthology, IEA based on Aldo (Dme)
- ypel1 (yippee-like 1): implicated via orthology, IEA based on Ypel (Dme)
- taok2a (TAO kinase 2a): implicated via orthology, IEA based on Tao (Dme)
- mapk1 (mitogen-activated protein kinase 1): implicated via orthology, IEA based on rl (Dme)
- rph3aa (rabphilin 3A homolog (mouse), a): implicated via orthology, IEA based on Rph (Dme)
- taok3a (TAO kinase 3a): implicated via orthology, IEA based on Tao (Dme)
- taok2b (TAO kinase 2b): implicated via orthology, IEA based on Tao (Dme)
- aldob (aldolase, fructose-bisphosphate B): implicated via orthology, IEA based on Aldo (Dme)
- tlcd3ba (TLC domain containing 3Ba): implicated via orthology, IEA based on CG17841 (Dme)
- cdipt (CDP-diacylglycerol--inositol 3-phosphatidyltransferase (phosphatidylinositol synthase)): implicated via orthology, IEA based on Pis (Dme)
- tlcd3bb (TLC domain containing 3Bb): implicated via orthology, IEA based on CG17841 (Dme)
- aldocb (aldolase, fructose-bisphosphate C, b): implicated via orthology, IEA based on Aldo (Dme)
- doc2a (double C2 domain alpha): implicated via orthology, IEA based on Rph (Dme)
- coro1ca (coronin 1Ca): implicated via orthology, IEA based on coro (Dme)
- aldoaa (aldolase, fructose-bisphosphate A a): implicated via orthology, IEA based on Aldo (Dme)
- aldoab (aldolase, fructose-bisphosphate A b): implicated via orthology, IEA based on Aldo (Dme)
- coro1cb (coronin 1Cb): implicated via orthology, IEA based on coro (Dme)
- asphd2 (aspartate beta-hydroxylase domain containing 2): implicated via orthology, IEA based on Asph (Dme)
- ypel3 (yippee-like 3): implicated via orthology, IEA based on Ypel (Dme)

Disease: chromosome 16p11.2 deletion syndrome, 593-kb
A chromosomal deletion syndrome characterized by language delay and mild intellectual disability that has material basis in partial deletion of a contiguous 593-kb region of chromosome 16p11.2 (chr16:29.5-30.1 Mb).
Identifier: DOID:0070515
Synonyms: 16p11.2 deletion syndrome; Proximal 16p11.2 microdeletion syndrome
Parent terms: is a chromosomal deletion syndrome; is a intellectual disability; is a autistic disorder
